# phosphodiesterase decapping endonuclease activity

Organism: Mus musculus
Source: Gene Ontology annotations
Aspect: molecular function
Evidence codes: IBA biological aspect of ancestor; IEA electronic annotation; ISO sequence orthology

Catalysis of the removal of the cap from an unmethylated 5'-end capped RNA resulting in the release of the entire cap structure (GpppN) and a 5' monophosphorylated RNA.

Genes annotated directly (3):
- Nudt12 (nudix hydrolase 12): enables, IEA; ISO
- Nudt16 (nudix hydrolase 16): enables, IBA; ISO
- Nudt16l2 (nudix hydrolase 16 like 2): enables, IBA

Shown not to apply (1):
- Nudt16l1 (nudix hydrolase 16 like 1): enables, IBA

Identifier: GO:1990174
Parent terms: is a RNA endonuclease activity producing 5'-phosphomonoesters, hydrolytic mechanism
